Organism: Drosophila melanogaster
Source: FlyBase gene groups

Members (4):
- CG32413 (uncharacterized protein)
- CG6168 (uncharacterized protein)
- isoQC
- QC

Gene group: Glutaminyl cyclases (QC)
Identifier: FBgg0001508
Parent terms: subgroup of Aminoacyltransferases (AAGT); subgroup of Peptidase family m28 (M28)
